Glyceraldehyde-3-phosphate dehydrogenase deficiency
Homo sapiens, Enrichr library Rare Diseases AutoRIF ARCHS4 Predictions

Set type: genes associated with a disease
Resource: https://amp.pharm.mssm.edu/geneshot/

Genes (200):
ABCD1, ACP2, ACSL1, AGPAT3, AKT1S1, ALDH4A1, AMDHD2, AMPD3, ANO6, ANPEP, ANXA11, AP5B1, APH1A, ARAP1, ARHGAP31, ARHGEF11, ARHGEF2, BCL3, C1QA, C1QC, CAPNS1, CAPZB, CCR1, CD14, CD163,
CD68, CEBPB, CERS2, CHMP4B, CHPF2, CHST15, CLCN7, CLPTM1, CREG1, CSF1R, CTDSP1, CTSA, CTSB, CTSD, CTSL, CTSZ, CXCL16, CYP27A1, DNM2, EFHD2, EHBP1L1, EHD1, ELF4, ELL, EMILIN2,
EPHX1, ESRRA, FCGRT, FLII, FLVCR2, FOSL2, FTH1, FTL, FURIN, GAA, GAK, GNAI2, GNB2, GNS, GPR84, GRINA, GRN, HEXB, HS1BP3, ICAM1, IER3, IFI30, IFNGR2, IGF2R, IKBKG,
IL13RA1, INF2, ISY1-RAB43, KHNYN, KIAA2013, LAMP1, LAP3, LASP1, LHFPL2, LILRB2, LILRB4, LITAF, LRP10, MAFG, MAN2B1, MAP2K3, MAPKAPK2, METRNL, MGAT1, MGAT4B, MINK1, MOB3C, MOGS, MSC, MVP,
MYO9B, NAGLU, NCF2, NECTIN2, NFKB2, NINJ1, NPL, NUCB1, OGFR, OSCAR, OSGIN1, P4HB, PACSIN2, PC, PCK2, PDXK, PFKFB3, PI4K2A, PICALM, PILRA, PIM3, PLAUR, PLEKHM2, PLEKHO2, PNPLA6,
POR, PPARD, PPIF, PRKCD, PSAP, PXDC1, RAB20, RAB35, RAB5C, RAB7B, RAPGEF1, RELB, RIPK1, RNF19B, RNH1, RXRA, SBNO2, SDF4, SEC61A1, SECTM1, SELENOP, SIGLEC1, SIGLEC9, SIRPA, SLC15A3,
SLC16A3, SLC36A1, SLC38A10, SLC39A7, SLC4A2, SLC66A2, SLCO2B1, SNX9, SPHK1, SPSB1, SQOR, SQSTM1, SRC, SRXN1, STEAP3, STK40, SURF4, SZRD1, TAOK2, TBC1D2B, TCIRG1, TFE3, TGOLN2, TICAM1, TJP2,
TLN1, TMBIM1, TMEM127, TMEM63B, TNFAIP2, TNFRSF1A, TNFRSF1B, TNIP1, TNS3, TOM1, TPCN1, TPD52L2, TRIM25, TRIP10, TSPAN4, TYMP, UNC93B1, UPF1, USF2, VASP, VPS37C, WDR1, WDR81, ZC3H12A, ZDHHC5
